microRNA set: Shc-EGFR complex (GO:0070435)
Species: Homo sapiens
Database: miEAA, GO Annotations indirect mature

microRNAs (47):
hsa-let-7a-5p, hsa-miR-1-3p, hsa-miR-1-5p, hsa-miR-122-5p, hsa-miR-124-3p, hsa-miR-125a-5p, hsa-miR-125b-5p, hsa-miR-128-3p, hsa-miR-132-3p, hsa-miR-133a-3p, hsa-miR-133a-5p, hsa-miR-133b, hsa-miR-135a-5p, hsa-miR-137-3p, hsa-miR-141-3p, hsa-miR-145-5p, hsa-miR-146a-5p, hsa-miR-146b-5p, hsa-miR-155-5p, hsa-miR-16-5p, hsa-miR-200a-3p, hsa-miR-200b-3p, hsa-miR-200c-3p, hsa-miR-21-5p, hsa-miR-218-5p,
hsa-miR-219a-5p, hsa-miR-27a-3p, hsa-miR-27a-5p, hsa-miR-27b-3p, hsa-miR-2861, hsa-miR-301b-3p, hsa-miR-302b-3p, hsa-miR-30a-5p, hsa-miR-30b-5p, hsa-miR-335-5p, hsa-miR-3622b-5p, hsa-miR-365a-3p, hsa-miR-429, hsa-miR-491-5p, hsa-miR-520b-3p, hsa-miR-520e-3p, hsa-miR-542-5p, hsa-miR-5582-5p, hsa-miR-574-3p, hsa-miR-7-1-3p, hsa-miR-7-5p, hsa-miR-875-5p
